Cell type: Red blood cell (erythrocyte), Skin
Species: Mus musculus
Database: CellMarker 2.0
Cell Ontology: CL:0000232
Papers: The Molecular Anatomy of Mouse Skin during Hair Growth and Rest. Cell stem cell 2020 (PMID 32109378)
Tissue: Skin
Condition: normal

Marker genes (1):
- Hba-a1 (hemoglobin alpha, adult chain 1): experiment (PMID 32109378)
